Gene set: BL7271 (NRBF2)
Species: Homo sapiens
Database: Harmonizome dataset NURSA Protein Complexes
Set type: protein complex
Association: protein-protein complex associations by identification of protein in complex recovered using IP-MS
Measurement: protein complex by immuno-precipitation followed by mass spectrometry

Genes (81):
EIF4A3, EEF1A1, PANK4, HSP90AA1, PUF60, HSPB1, ENO1, RELB, HSPA5, SEPTIN9, MYH11, PTBP1, C1orf115, PDE7A, LARS1, IPO4, GNAL, ACTR3B, UBA52, SNRNP27, HSPA1L, PIK3CA, TUBA1C, ATP7A, TUBB6,
CCDC154, HSPA6, ACTG1, HSPA8, PIK3C3, TUBB, ATG14, FLNA, LMNA, CCT7, DDX39A, KIF23, RUVBL2, HSPA2, PFKP, TRIM21, CUL2, CD2AP, RNF40, DNAJC28, TUBAL3, WDR62, SPATA1, CMYA5, HSP90B1,
PCBP2, ACTG2, ANAPC4, TRIP13, HSPA1B, TUBB7P, NDRG1, BECN1, DDX17, EEF1A2, TUBB4B, TUBB2A, PARP1, PIK3R4, CASK, NRBF2, LOC389842, NELFCD, SIRAL1, FKBP15, DLAT, PDHX, MSH2, HSPD1, HSP90AB1,
TUBA3E, MYH9, GTF2I, EIF4A2, CCT2, DOCK9
